Organism: Homo sapiens
Source: Human Phenotype Ontology gene annotations

Genes with this phenotype in their diseases (28):
- XYLT2 (xylosyltransferase 2): autosomal recessive inherited pseudoxanthoma elasticum (OMIM:264800, 11/35)
- PARN (poly(A)-specific ribonuclease): Idiopathic pulmonary fibrosis (ORPHA:2032, frequent); pulmonary fibrosis and/or bone marrow failure, Telomere-related, 4 (OMIM:616371, 8/8)
- COPA (coat protein complex I subunit alpha): autoimmune interstitial lung disease-arthritis syndrome (OMIM:616414)
- XYLT1 (xylosyltransferase 1): autosomal recessive inherited pseudoxanthoma elasticum (OMIM:264800, 11/35)
- STN1 (STN1 subunit of CST complex): Idiopathic pulmonary fibrosis (ORPHA:2032, frequent)
- MUC5B (mucin 5B, oligomeric mucus/gel-forming): Idiopathic pulmonary fibrosis (ORPHA:2032, frequent); interstitial lung disease 2 (OMIM:178500)
- TERC (telomerase RNA component): Idiopathic pulmonary fibrosis (ORPHA:2032, frequent); interstitial lung disease 2 (OMIM:178500)
- ATP11A (ATPase phospholipid transporting 11A): Idiopathic pulmonary fibrosis (ORPHA:2032, frequent)
- DSP (desmoplakin): Idiopathic pulmonary fibrosis (ORPHA:2032, frequent)
- POT1 (protection of telomeres 1): pulmonary fibrosis and/or bone marrow failure syndrome, telomere-related, 8 (OMIM:620367, 3/3)
- ITPR3 (inositol 1,4,5-trisphosphate receptor type 3): immunodeficiency 133 (OMIM:621254, 1/2)
- RTEL1 (regulator of telomere elongation helicase 1): Idiopathic pulmonary fibrosis (ORPHA:2032, frequent); pulmonary fibrosis and/or bone marrow failure, Telomere-related, 3 (OMIM:616373, 7/7)
- HLA-DRB1 (major histocompatibility complex, class II, DR beta 1): Autoimmune pulmonary alveolar proteinosis (ORPHA:747, frequent)
- ABCC6 (ATP binding cassette subfamily C member 6): autosomal recessive inherited pseudoxanthoma elasticum (OMIM:264800, 11/35)
- SFTPA2 (surfactant protein A2): Idiopathic pulmonary fibrosis (ORPHA:2032, frequent); interstitial lung disease 2 (OMIM:178500)
- SMPD1 (sphingomyelin phosphodiesterase 1): Niemann-Pick disease type B (OMIM:607616, 5/8)
- EIF2AK4 (eukaryotic translation initiation factor 2 alpha kinase 4): Pulmonary capillary hemangiomatosis (ORPHA:199241, very frequent); pulmonary venoocclusive disease 2 (OMIM:234810, 17/19)
- TERT (telomerase reverse transcriptase): pulmonary fibrosis and/or bone marrow failure, Telomere-related, 1 (OMIM:614742); Idiopathic pulmonary fibrosis (ORPHA:2032, frequent); interstitial lung disease 2 (OMIM:178500)
- DPP9 (dipeptidyl peptidase 9): Idiopathic pulmonary fibrosis (ORPHA:2032, frequent)
- CSF2RA (colony stimulating factor 2 receptor subunit alpha): surfactant metabolism dysfunction, pulmonary, 4 (OMIM:300770, 1/1)
- SERPINA1 (serpin family A member 1): Alpha-1-antitrypsin deficiency (ORPHA:60, frequent)
- SFTPA1 (surfactant protein A1): interstitial lung disease 1 (OMIM:619611, 2/4); Idiopathic pulmonary fibrosis (ORPHA:2032, frequent)
- SFTPC (surfactant protein C): Idiopathic pulmonary fibrosis (ORPHA:2032, frequent); interstitial lung disease 2 (OMIM:178500); surfactant metabolism dysfunction, pulmonary, 2 (OMIM:610913)
- TINF2 (TERF1 interacting nuclear factor 2): dyskeratosis congenita, autosomal dominant 3 (OMIM:613990, 4/12)
- NDUFAF6 (NADH:ubiquinone oxidoreductase complex assembly factor 6): Fanconi renotubular syndrome 5 (OMIM:618913)
- FAM13A (family with sequence similarity 13 member A): Idiopathic pulmonary fibrosis (ORPHA:2032, frequent)
- ABCA3 (ATP binding cassette subfamily A member 3): Idiopathic pulmonary fibrosis (ORPHA:2032, frequent)
- SOX17 (SRY-box transcription factor 17): primary pulmonary hypertension 7 (OMIM:621248, 11/14)

Phenotype: Decreased DLCO
Reduced ability of the lungs to transfer gas from inspired air to the bloodstream as measured by the diffusing capacity of the lungs for carbon monoxide (DLCO) test.
Identifier: HP:0045051
Synonyms: Decreased diffusing capacity
Parent terms: is a Abnormal DLCO
